resistance to chemicals: increased (5-fluorocytosine)
Nakaseomyces glabratus CBS 138, Candida Genome Database phenotype annotations

Parent terms: is a resistance to chemicals: increased

Genes whose perturbation gives this phenotype (1):
- FCY1 (cytosine deaminase): unspecified, haploid, classical genetics PMID:20617462
